# pattern recognition receptor activity

Organism: Sus scrofa
Source: Gene Ontology annotations
Aspect: molecular function
Evidence codes: IBA biological aspect of ancestor; IEA electronic annotation; ISS sequence or structural similarity

Combining with a pathogen-associated molecular pattern (PAMP), a structure conserved among microbial species to initiate an innate immune response.

Genes annotated directly (3):
- TLR9 (toll like receptor 9): enables, ISS; IBA; IEA
- FCN1 (ficolin (collagen/fibrinogen domain containing) 1): enables, ISS
- FCN2 (ficolin 2): enables, IEA; ISS

Genes annotated directly: enables, IEA (10):
MSR1, NLRP6, IFIH1, RIGI, ASGR1, DHX16, TLR2, MBL2, TLR5, TLR3

Genes annotated directly: enables, IBA (4):
ASGR2, CLEC17A, CLEC4F, LOC110258710

Genes annotated directly: enables, IBA; IEA (4):
C1QTNF6, TLR7, CLEC7A, TLR8

Further genes annotated to more specific terms (8):
PGLYRP1, PGLYRP2, PGLYRP3, PTAFR, SCARB1, TLR1, TLR4, TLR6

Identifier: GO:0038187
Synonyms: PRR; PRR activity
Parent terms: is a signaling receptor activity
Child terms with annotated genes: lipopolysaccharide immune receptor activity (6); peptidoglycan immune receptor activity (3); lipoteichoic acid immune receptor activity (1); double-stranded RNA immune receptor activity (1)
